GO term: type I pneumocyte differentiation
Species: Rattus norvegicus
Database: Gene Ontology annotations
Description: The process in which a relatively unspecialized cell acquires specialized features of a type I pneumocyte. A type I pneumocyte is a flattened cell with greatly attenuated cytoplasm and a paucity of organelles.
Identifier: GO:0060509
Synonyms: membranous pneumocyte differentiation
Parent terms: is a lung epithelial cell differentiation
Aspect: biological process
Evidence codes: IEP expression pattern; ISO sequence orthology

Genes annotated directly (2):
- Lta4h (leukotriene A4 hydrolase): involved in, IEP PMID:15805137
- Nfib (nuclear factor I/B): involved in, ISO

Genes annotated directly: acts upstream of or within, ISO (6):
Creb1, Igf1, Thra, Klf2, Ncor2, Thrb
